ZMIZ1 (part 4 of 4)
Homo sapiens, Harmonizome dataset ENCODE Transcription Factor Targets

zinc finger, MIZ-type containing 1. This gene encodes a member of the PIAS (protein inhibitor of activated STAT) family of proteins. The encoded protein regulates the activity of various transcription factors, including the androgen receptor, Smad3/4, and p53. The encoded protein may also play a role in sumoylation. A translocation between this locus on chromosome 10 and the protein tyrosine kinase ABL1 locus on chromosome 9 has been associated with acute lymphoblastic leukemia. [provided by RefSeq, Mar 2010] (NCBI Entrez Gene Database, 57178)

Link: http://www.ncbi.nlm.nih.gov/gene/57178
Set type: transcription factor
Association: target gene-transcription factor associations by binding of transcription factor near transcription start site of gene
Measurement: transcription factor DNA-binding by ChIP-seq

Genes, continued:
EDF1, MIR1265, NBPF10, STIL, STRN3, ANKRD39, GTPBP2, NF2, KIF16B, NAP1L1, KIAA1958, LAMB2, TMA16, DPY19L1, RBM26, GTF2IRD2, IRGQ, PEX16, PSMD11, COQ9, CBS, LARP7, KIF23, LOC145783, ANKRD42,
MIR4513, IL20, KIAA0825, HEBP2, COX10, HDAC6, TBC1D2B, GAL, TPRG1L, OAZ2, OCA2, EGOT, TMEM43, NBPF1, ALDH6A1, C5AR1, GNL1, PDE7A, PCK2, PSRC1, SH3GL3, FAAP100, KLHL12, NTPCR, MIR3663,
PSMA3, KCTD18, MICALL2, INPP5D, PJA1, CARMIL2, SCD, PRPF4, PTK2, HGFAC, CTSF, MYL6, RHCE, HIKESHI, IL4R, DGAT2, CLDND1, ASB9P1, GTPBP4, NCOA7, FGD3, NEMP2, FAM86HP, TRAP1, RAMP1,
MGC12916, RTN4R, C11orf52, NPRL3, BIRC2, FRMD8, MIR4323, SNORD93, RAB33A, GOLM1, SNORA7A, KCNH5, ANKS3, CAD, SH2D4B, ELAVL3, GHRL, PSMG2, CFLAR, HFM1, GPR68, NOL4L, PABIR2, PARP4, APPL2,
QTMAN, C15orf40, SMARCA4, PSMD9, MIER3, SNORA31, TMEM72-AS1, SLC25A16, RPL36AL, SMARCD2, RMDN2, C2CD5, SPEM1, CDC40, H4C5, SCYL2, ANKRD13A, SIGMAR1, NAPEPLD, TMC4, HEXIM1, MLF2, KIRREL2, PIDD1, RPS18,
DDIT4L, GNAO1-AS1, RC3H1, HOMER3, OSR2, TFF1, PCNA-AS1, LYAR, LOC440700, ARSB, LOC100505767, KDM4A, LIX1L, GPATCH8, ELMOD3, TIPIN, KDM1A, PNO1, FBXL15, FAM78A, DHX33, SNORD4B, PLEKHA5, LTAP1, MITD1,
PLEKHF2, TNFRSF6B, DHX9, CNNM4, ACAA2, CD2BP2, PRELID3A, OSBPL7, SOCS2, CDC16, TOE1, OPA1, JADE2, SNORD26, DHRS7, MIR4746, GATAD2B, DYNC1LI1, IMPACT, POLR3GL, CCNG1, PSIP1, LINC00466, STX7, NUAK2,
POLR3K, SNRNP48, MIR4449, BLVRB, BAZ2B, FIS1, SLC46A3, B3GALT4, CECR2, MAP3K9, P3H3, GNG2, ID2, FAM114A2, EIF3H, BCAT2, DICER1, CDC123, ERAL1, RFX2, SUOX, LRRC8C-DT, HPS1, POC1B-GALNT4, SP3,
SPATA13, CRACR2A, FIBCD1, ASB16-AS1, LRP11, TNF, PMAIP1, FANCG, LOC646938, MLLT11, MAFF, DKKL1, MBLAC1, SPRY2, COX6C, RC3H2, SPEG, DDB2, FBXO25, NFKBIB, RPL22L1, APPL1, TNFRSF12A, SNRPD3, SELENOM,
CAPN2, EIF2B1, PMS2P4, AGL, SIN3A, NAB1, C1orf159, MACO1, HBZ, PDK1, GIMAP1, C1orf122, AGAP3, MSLNL, SEM1, SECISBP2L, PHF21B, CINP, SNORA32, BCS1L, GRK6, NDUFA3, APOC4, MTARC2, EME1,
SNORD96A, MARCHF2, SLC25A5-AS1, BICRA, DGAT1, CARD6, DDX24, BAG3, LINC00467, NAA10, DENND3, MIR7-1, GINS1, PTDSS2, G2E3, PHC1, BCL3, NLRP6, APOBEC3C, MIDN, C2orf15, CEP120, IDH1, AP3S1, MUCL3,
RIPK2, GPBP1L1, AGTPBP1, AP5Z1, FLT3LG, TGFB3, MED1, MIDEAS, AP1G1, MLX, AGPAT1, CIPC, CCDC92, PRADC1, C11orf96, ADGRB3, DLG4, APH1B, RANBP10, CLPB, DIPK2A, RAB34, C1D, AMIGO2, MAL,
TBCE, TOMM40L, METTL15, ICE2, LEKR1, BTAF1, SLC35G2, CTNNA1, SPSB2, TPCN2, COX7A2, ARMC9, RERE, LPIN2, ABHD17B, SPIDR, CTU1, CLIP1, EHF, HOMEZ, MYO5A, IGFBP2, AP5M1, ARHGEF18, C11orf71,
SGK3, FBXO38, TMEM158, GTF2I, MIR632, STMN3, NPEPL1, GRIPAP1, SLC30A10, ALPK2, PRXL2B, SUGP1, FBXL13, ACSM4, ADD3, PRDX6, ACAA1, RPL30, PIP5K1B, THY1, CDCA3, PDIA2, PDXDC1, STAT3, MIR1181,
ING4, ATG16L1, MIR4664, RDM1, FBXO36, BTG3, PCNP, CABIN1, KIAA1191, SLC25A5, TMEM186, CZIB, CAMK1D, ANKLE2, GABPA, CDKN2C, NUDT16, ITIH3, POLR2E, H3C7, PCIF1, DMAC2, RHOH, SPACA5, FBXO28,
SIRAL1, SNORA28, DEUP1, TCERG1, TECR, TMTC4, SPTAN1, PPM1F, SNPH, CACNA1C, PCGF1, LTV1, NONO, PRMT2IP, CTDNEP1, CEBPD, CDS1, FAM120AOS, LOC728175, IRF2BP2, SKIC2, MEF2B, PKMYT1, FYTTD1, IER3,
CD19, PYCR3, PTGES3, SPMIP8, POLR1B, ISL2, SNORA5B, GET3, COX7A1, ABCB6, CARD8, HNRNPAB, ATP2B1, FBXW8, SLC30A5, GK5, ATRX, WHRN, ESD, COX6B2, MAPRE3, PANK3, CAVIN2, DDRGK1, NT5DC3,
EZH1, TIRAP, MLXIP, INO80B-WBP1, ISCA2, RTN4, OSBPL8, DDIT3, DDX41, NXT1, FBXO5, ATXN7L1, SERPINF1, GFM2, SCAMP1, REEP5, RPL17-C18orf32, CENPO, CSNK2A1, LRP1, FABP6, LOC100287944, TM9SF1, NPAS4, PSCA,
SS18L1, FRYL, APTX, DDX23, PPP6R1, KPNA6, GANC, RAI1, GCAT, EPN2, IFI27, TMEM140, SNORA5A, SETDB1, AP4S1, MANF, ATF7IP, DUSP11, DCTN4, NOTCH2, MYCL, EIF4E2, AMN1, SLC9B2, LIPT1,
LOC100289230, ESAM, ADPRM, PEDS1-UBE2V1, TLR4, SETMAR, ARL6IP5, GPRIN1, HTATSF1, POP5, COMMD8, TMED4, LRRCC1, EIF3B, GUF1, RPL10, C17orf100, AGFG1, PPP1R3F, CLN6, FNDC8, CCDC124, CENPI, SEPTIN11, DDHD2,
CELA2A, GRIN2A, C4orf46, MAP1LC3B, PNCK, SPIRE2, RPS20, TMEM144, MIR3193, CITED2, SPSB3, DSCR4, RBKS, PHF23, NOL6, OSGIN1, RAB19, NUP88, INO80E, DNAJA2, H2BC26, MIER1, KLF2, PKD1L2, CREB3L1,
ALG6, PKIB, BNIP1, COMMD6, LINC02716, LRPAP1, HMG20A, ATF2, CHD1, PHLDA1, FAM168B, NDUFB10, SEZ6L2, MEAF6, ITGB3, RNFT1, FAM193B, MED13, TMEM154, HYCC1, MARS2, RNASE11, SIPA1L3, SEL1L, FARSA,
DSCC1, AMFR, HIF1A, AIF1L, SYCN, ANKRD18DP, GSTK1, THOC1, SRXN1, RNF215, PANK4, GGNBP1, ARL2BP, KRTAP2-4, LEMD2, TMEM126B, FAM174A, CASP3, HSPB1, MIR3190, SHC1, AP1AR, TARDBP, ETV2, IL4I1,
SERHL2, NOM1, OXSR1, CENPA, FUBP3, SPIN1, TAF6, RBAK, DDX39A, GSDMD, DVL1, TCAM1P, SNAPC2, SFN, HLTF, PTPRN, NISCH, LOC100131496, PGAP6, BTN1A1, ERGIC1, MTMR12, RAB32, DFFA, C1GALT1C1,
TNFAIP8, PRR7, LOC100506804, KCNJ11, LAP3, MIR4522, LOC100506368, CERS1, RHOT1, DSC2, PDSS1, DYNLT2B, HLA-DQB1, STOML2, IZUMO4, DPP8, LOC645513, SNCA, CSRNP1, GNB1, ACP1, PCDH17, LRRC46, ELAVL1, SNTB2,
CNN3, SNAP25, COQ3, LOC727710, STARD5, COQ8B, SMU1, LNPEP, EMC4, PSMC3, RAB43, C2orf42, AMER3, ACOT7, SLC16A1, RSPH6A, RAB5B, BACC1, ARFGEF2, MIR642A, MIR18A, CBFA2T3, NAA30, CDC27, LOC100294362,
KCTD5, LCT, INSM2, PRAF2, TAMALIN, TBC1D10A, FLJ30679, TBX10, HAPLN3, CNNM3, HTR5A, TFPI, KLHL6, RNF111, KBTBD2, SARM1, SOX18, LOC153684, MRPL30, TLCD2, PARP10, ABCE1, LOC100128076, RARS1, PET117,
LTBP2, MORN1, PSMB7, SCLT1, CD300LG, GSK3B, MON1B, TPM4, HOXC4, GDAP2, POLG2, MARS1, CCDC88B, ALKBH3, RGP1, AHCY, CRCP, SPAG17, ACSF3, EEPD1, CUL2, ERO1B, SUV39H2, PINK1, ATP1A1-AS1,
EYA3, RAC3, MRPL28, CYB5D2, SPACA3, RDH13, MGST3, PROCR, PTGR2, GASK1B, NME7, PJVK, PDCD2, ATP7A, HES1, KPNA1, TAP2, ATG101, AKAP11, FGD6, GTF3C6, MGST1, PHLDB3, DYNLT1, ERRFI1,
ESR2, ARNT, CCDC7, HPS6, NBAS, BTBD19, GPR148, MASTL, HDAC11, MRPL19, AP2B1, CAMSAP2, RND1, RNF216P1, C12orf43, ATL2, STK17A, ASPH, CDR2L, IFNAR1, SENP3, RAD51L3-RFFL, STON2, NUP62, MIR3167,
INSR, KCTD12, TEX10, LOC100505666, CXCL3, ALDH18A1, PRKACB, TASP1, CCDC18, TMEM184B, DCTD, MFAP3L, AGAP1, SH3TC1, MED13L, ATF1, SS18, CDC6, NCOR1, EXOC4, CITED1, HNRNPA1, DNAJC13, GON7, BROX,
DLG5, PALB2, AKAP1, LYSET, BANF1, CCNH, MBTPS1, GGH, PIBF1, EGLN2, DPH7, GFI1, ENGASE, GRSF1, GJD3, KIF2C, BMS1P4, EIF4EBP3, MRPS5, FKBP14, ARPC4-TTLL3, PFAS, ENTPD3, DENND1C, CHIC2,
AIMP2, DDX1, MARVELD1, CA14, DEDD2, CETN3, MBD2, MIR1914, QRFP, GIT1, CD48, EPHX2, ARL6IP6, EIF4A3, TMEM14EP, NDUFB4, PPIA, PCNX3, KCTD2, TBCCD1, RALGPS2, SLU7, OIP5-AS1, COPS7B, CREG1,
LOC643387, SNRNP70, RIOX2, CELF3, RAB33B, MIR3199-2, DOT1L, SNHG5, SIRT6, NXF1, RBM5, KTN1-AS1, AKAP8, SNORA74A, CYTH2, SNHG11, GUSBP2, ADGRD1, SMARCE1, ARMH3, SNRPD2, RNMT, MIR4741, PSD4, IBTK,
LINC00471, ORC1, DNTTIP1, MIR130A, GABARAP, AGBL2, RBM42, TLCD4, GPR65, FBXL14, INTS8, SLC38A9, NFKB2, BRME1, PPBPP2, R3HDM4, TARS1, AFF1, OTOP2, EPB41L4A-AS1, RPS6KB2, COL13A1, KLHL28, ACOT13, ADAT1,
GRPEL2, CPEB1, LOC143666, ERBIN, RCOR3, PER2, TMEM168, PDHX, PPCDC, PGLS, KRT77, KLC1, MBD4, DAGLB, SNORD45C, PBX2, SLC12A2, ABLIM2, LOC339874, PTPDC1, CYP51A1, RBM34, KANSL3, GPR35, SEPTIN2,
POLR2H, PLIN2, ANKRD27, DOK4, CKS2, KPNA5, SMC2, SCARNA16, CSTF2T, DORIP1, ARHGAP1, GRHL1, PTAR1, COMMD2, LRRC45, H1-0, CAB39L, LRP4, PRKAR1A, MYH7B, E2F8, PAX6, SNORD31, MAST1, ATP13A3,
MIR3184, HBBP1, SDR39U1, AXIN2, MPRIP, F2R, FAM156A, LRTOMT, CATSPERD, TLCD4-RWDD3, MECP2, BAMBI, CCDC127, NDUFC2-KCTD14, HSPA5, LARP4, LDLR, RPP38, HIPK3, NUBPL, LTBR, DNAAF1, ACTL6A, RB1CC1, SRRM2,
EPHB4, DNPH1, COQ8A, ADIPOR1, SIGLEC6, SEC61B, SETD1A, PPP1R3E, ATG12, TFR2, NAPA, SLBP, RASGEF1B, ANAPC4, PARP11, ADAMTS4, OXTR, SAGE1, CIMIP6, CDK9, PYURF, PHF6, TMEM44, MTM1, SARS1,
MTERF3, C1orf216, RAP1B, SLC12A9, GP6, FEM1C, EXOSC4, TCEANC2, SPTLC1, IDH3G, FAU, MAP2K1, DCLRE1B, PFN1, HELZ2, RIMS3, APEX1, FRG1BP, RPGRIP1L, NRARP, IGF1R, TBL1XR1, RBM39, STK11IP, KLHL7,
SLC25A37, RIPOR3, SUSD4, SLC5A3, DUSP21, IGHMBP2, HNRNPU, THAP4, POFUT1, SASH3, INF2, KIF3B, H3P6, SNORA65, LANCL2, CAMSAP1, SNORD22, ALPL, CYB561D1, ANKZF1, LRG1, NOXA1, LOH12CR2, SLC20A2, AAK1,
LETM2, LOC100288181, SGTA, FAM131A, RABGGTB, AKAP10, PMS1, ORAI2, GLIPR1L2, SLC25A32, IGSF8, LINC00200, TOP2B, H3C8, ARFGAP3, GPR161, POLN, APOO, PRICKLE4, MAGEA10, DNAJC9-AS1, MRPL45P2, PAXIP1, FAF1, THOC5,
C5AR2, PPP2R5B, H4C6, ISY1, FBXW5, HINT1, CFAP68, CD79A, SNORA71E, KLRC4, SLC25A42, RFC1, S1PR4, ACLY, RCBTB1, LMNA, GPAT4, SLAIN1, DHX8, HAUS7, HCRT, CLDN12, PUM3, GPRASP1, PANK2,
PCED1A, POC5, RNF224, SSH1, RPS27L, SNHG1, SLC45A3, INSRR, NCKAP5L, KLHL32, DDX19B, MARCKS, ST7-OT4, SAP30L, TOR4A, MTO1, SMAD5-AS1, SAMHD1, GPR3, CBX3, LRRC40, C8orf44-SGK3, FDPS, MBD3, MYL12A,
DROSHA, BUB1, RCSD1, MIR21, BRI3BP, FIBP, LNX2, HCN3, SEMA6B, RTCA, RASSF1, AMOTL1, MIR4257, MAT2A, SNORA3A, MIR1292, NRSN2, NCBP2, PHB1, SLFN12, THEM6, ITPRIPL1, MAP3K11, PPP2R2A, SNRPG,
EIF3I, NSMCE3, SLC1A4, TMEM68, SNX27, NADK2, MFSD6, GPCPD1, LUC7L, NAA80, HOXB5, PRSS21, TLE4, CNOT12, SNORD5, CTSA, PSMC1, MAP3K5, CALU, MRPL51, NR4A3, NECAP2, PVT1, NSF, CCNA2,
METTL8, SMARCC2, PREPL, GOLIM4, RBL1, MYO1G, DUSP28, SCO2, RPL23A, APLP2, MTURN, SLC36A1, SLC30A1, SEC14L5, SRSF9, SLC17A2, NOP53, CHMP6, MYDGF, OPRL1, DRD2, MDP1, TMEM183BP, CCDC69, ANKRD13B,
TFB1M, TNK1, LINC01816, TAX1BP3, MIR570, MPDU1, TMEM205, CPS1, ATP6V0A1, TMEM260, METRN, JADE1, NEDD1, AJUBA, MAGOHB, MED19, LIMD2, KIF21A, MESP1, PAK1IP1, RAD9A, SMDT1, TARS3, MIF4GD, TOLLIP,
LINS1, PLEKHO2, SLC25A48, DGAT2L6, FGF13, PAXX, IL6, SNORD74, CEP15, HBD, MAN1A1, SUSD3, TDRKH, RAB35, P4HA2, CDKN2AIP, FOSL1, RTBDN, P2RX4, GEN1, CALM2, ITGB8, GNPNAT1, RAB27A, CBX8,
KHDC1, SOCS1, C19orf12, PGGHG, IFT122, BRCA1, MRPL23-AS1, CCT6B, SAMSN1, CSTF1, COA5, MPC1, TCFL5, NEDD8-MDP1, CFAP107, PRKAB2, ITGA2B, RPL12, EML3, HYAL2, GPR78, ALOXE3, SNX20, TPH2, GLOD5,
MTHFD2, NDFIP1, AKT2, RND2, ANXA11, ABCF1, LRRC8D, BLTP1, LONP1, MIR1470, RPL27A, FOXRED2, CALR, GIPC3, C1orf52, KLHL11, TCP1, SNRK, CA12, C4orf33, LPAR2, LINC01465, WASHC5, ENC1, NOL8,
SMS, CYP3A5, GM2A, MIR4258, CDC45, AXDND1, SUZ12P1, RNPEP, GRWD1, SLC2A3, NPDC1, PIEZO1, BBS12, GOSR2, CLDN25, ITGB2, GALC, GTSE1, SLC39A10, PRDX1, FAM8A1, NUDT18, ORC2, ARL6IP1, NCOA4,
KRTCAP2, PRDM9, H2AC15, SLC38A2, TIMM10, MMRN2, EXOC3L4, FOSL2, CDS2, SLC2A4RG, TMEM80, NCK2, LOC100128288, DEF6, CRPPA, TNFRSF17, SPART-AS1, COPS7A, SLC7A5P1, SLC39A4, LOC113230, HNRNPR, SLC12A5, AARSD1, RPAP2,
KCNQ1OT1, H2AC8, ABRAXAS2, CXCL8, HIVEP3, CCNF, CLSPN, STYXL1, CATSPERZ, JUNB, TAOK3, TMEM237, NEURL4, SKP1, MIR641, NAT14, SHROOM1, RAD9B, PLCXD1, LOC100131655, SYT10, HLA-DMB, MAPT, FXYD7, RPS16,
EXOSC5, DMTN, STK35, TMEM268, MARCHF3, TAF15, MIR548J, PIP4P2, PXN, FAM120B, POP4, RAB5A, DZIP3, LOC441601, GZF1, CCDC138, MTRF1, PDIA4, CLOCK, PHF10, SAMD4A, CMTM6, ITGA5, CSF2RB, MRPL14,
SUPV3L1, ARID1A, MIR503, MLLT6, PDIA3, SEPTIN7P2, ACVRL1, LOC100507053, MOB2, BCL2L2, AFG3L1P, PRMT1, SNORD80, ETAA1, PAICS, HNRNPD, SH3BGRL3, TRA2A, PIP5K1A, NHLRC4, BRCA2, FAM177A1, MIR1469, MED22, MFAP3,
RNF138, DEAF1, POLA2, PPP1R14A, PDCD6IP, MIR3656, RECQL4, LOC100130987, C14orf93, SPAG5, FAM184A, SNORA14A, SHOX2, PTGER1, GDAP1, SF3B4, SCMH1, AXIN1, DEXI, SAP30BP, TBX6, ATXN3, ACADSB, ENKD1, NUBP2,
AK9, CDIN1, NFKBIA, PTX3, SECISBP2, RFK, NAP1L4, SF3B6, TRAF3IP2, ENTREP3, PRMT3, DPY19L4, MRPL23, SFT2D2, STEEP1, DUSP5, RNF26, TADA2A, RRM2, MAP3K8, FAM89A, TMEM135, EPS15L1, ASL, ITPR1,
ALDH1A2, PSENEN, ATRAID, SH3GL1, RPL32, DLX1, RAD51AP2, SLC67A1-AS, TAF8, RAB11FIP5, TNIK, ETFDH, PGM3, MIR4426, NFX1, HRH2, NR2F6, NARF, PRORP, POLR3B, FBXL8, CEP83, ERCC6L2-AS1, PSMC5, CSGALNACT1,
SNORD34, PLCG1, ADCY4, BMP8B, SGPP1, SLC30A4, STXBP3, CRTAP, CEL, CRKL, ALOX5, CCDC91, HCCS, TRAK2, FGFR3, PSTPIP2, SKP2, SLC38A1, LMNB2, GRK2, CENPL, C22orf23, MIR202, TNFSF8, NCOA5,
MIR4738, LIPC, TM6SF1, GLI1, SULT1A2, RITA1, MAP3K6, ATF4, MAGEF1, PBLD, IWS1, KCNT1, PRSS16, EPB41L2, RBAK-RBAKDN, MEAK7, LINC00574, PPP1R12C, PVR, SLX9, PSEN1, GPATCH4, DNAJC8, EED, METTL17,
FTH1, NPAT, IDE, MIR3925, PLEKHA2, THAP2, SELPLG, ERLEC1, NES, SNORD4A, CT62, AGO2, ELOF1, PLD4, LYRM4, DENND5A, CNOT7, ADCY3, ODR4, CATSPER2P1, USF3, PTK2B, SAYSD1, HCFC2, EHBP1,
CLIC4, NACC1, TMX4, C2CD2L, MTFR1, SNORD138, CENATAC, CISD2, TMEM156, RTL10, ADGRB2, BCL2A1, RFC5, TGFBR2, RAP1A, RFX1, PIGO, TAF11, LIN54, FBXW7, LOC284950, SLC2A1, CEP290, HECTD2, SAMD10,
PPP2R3B, COX15, SLC18A1, POLI, DESI1, FA2H, HSF1, THOP1, KRT10, KLF4, PPIB, SLC5A6, AAMP, H2BC21, MBNL1, STRA13, JRKL, AURKAIP1, LOC653486, CAPRIN1, ELP4, CARNMT1, DNM2, SAPCD2, P2RX1,
NPC1, FOXA2, ARHGAP20, RPL4, ANKHD1-EIF4EBP3, EEF1AKMT3, C4orf36, PKD1, CLUHP3, SLCO4A1, LAMP2, RNF145, C8orf58, RAB39A, RCAN1, COCH, SIKE1, THOC2, CTNNA3, DTWD2, LRMDA, ASAP3, CLINT1, CDHR2, KATNAL1,
RCOR2, MVD, RGS5, ENOPH1, RADIL, PHF20, FAAP24, MDH1, FERMT2, MIR4427, TMEM63A, DTD1, MAD2L2, MAP2, IKBKB, PDHB, MRPL32, ASAH1, MIR3648-1, RAD18, BCKDHA, NOTCH2NLA, PPP1R2, COQ10A, MCOLN2,
FGFBP3, IQCN, CREM, C18orf32, ANKRD13D, STIMATE-MUSTN1, EGLN3, CCT7, RBM18, NEK2, CDCA4, EME2, CPXM1, PAM16, MAP3K2, RRP36, HNRNPA1L2, POP7, LOC283731, SYT3, BCR, SNORA68, FBXL19-AS1, AIM2, KNL1,
DBIL5P, CCDC28A, BMS1, PUS3, MRPL49, CCDC82, KLHL15, CRNDE, SLC3A2, ABL2, NOP56, FASTKD2, PCMTD2, MYZAP, PRKD2, SEPTIN8, ATXN7, BICD1, ADI1, NUAK1, RPAP3, MDFIC, ABCA17P, MIR3064, RBM43,
NUDT1, TAF13, GPER1, LOC100499484, PPP6C, BRCC3, RLIM, MIR484, PTPN1, GLT8D1, CASP9, RPL7, RAD51, SNX33, PHKA2, CTDP1, CDC50A, C3orf18, SNORD104, IQCB1, PMS2P3, GARS1, ERCC3, PLA2G12A, RSBN1,
MLC1, TMEM201, MIR3655, LPXN, BRWD1-AS1, NDUFB1, VPS50, COG1, FAM20B, ACKR1, CACFD1, MOCOS, NDUFV1, POLR2J4, SNAPC5, GPHRA, FASTKD4, TOMM7, SLC35D4, CYB5R5, HSPBAP1, HTR3E, PLEKHA6, FAM81B, LRP10,
PLCB3, JRK, HK2, CPNE3, PGAP1, CDC37, ARHGEF1, FLNB, BTBD7, SUN1, CDK5RAP1, AQP3, FOXH1, GPAM, FAT1, EIF2AK4, SMAD6, MIR3684, ABT1, GMFG, GABPB2, KRT3, H3C12, DGCR2, MIR1306,
TCTN2, DCP1B, COPB2, PCM1, SEC22C, H3C3, LAMA5, CES3, PUS7, DARS2, SLC26A11, RHBDD1, PBXIP1, BKGD, GUSBP11, RB1, APRT, ADIPOR2, BATF2, CEP85, TCTN1, PSMC4, PDE4C, TMEM14C, SAMD15,
TMEM97, FZD4, EFNA4, CHD7, FAM53B, ECD, MATCAP2, RPL35, PPP1R35, ITPKA, HOMER1, MICOS13, MIR1226, CYTH3, EIF2AK1, CYSTM1, OSER1, TFAM, SNORA13, NUDT17, PPP1CA, CAPG, STX8, RAD51C, PITPNC1,
DPYSL2, GALNT7, NRP2, CUL5, SAC3D1, KMT2D, KANSL1, ACSM3, H4C9, CRTC3, PELI2, BOD1, SYT8, PPP1R3B, FADS3, PHF5A, PYGB, PROX2, ATOSA, IP6K3, HNRNPDL, RNF103, NEK9, BAGE5, GLB1L,
DDI2, CRYL1, PHETA2, ATL3, FABP5, RAB3GAP1, SNX22, FZD2, PGGT1B, AIG1, ACTR3C, CD320, MOV10, RIOX1, GPR146, MSANTD2, SLX4IP, SH3BP1, FBXO8, ATG2A, COPS4, RCAN3AS, MIR1227, PAIP1, FRS3,
AMIGO3, MED15, GOLGA4, INTS6, KLK1, ECHDC3, KCNH2, KIF15, DNM1, CPNE4, POLL, EIF3C, TRDMT1, TMEM14A, PLXNB1, REXO4, PIP4P1, LNPK, SNORA10, NOL10, H1-2, GATC, ARMC8, FADS6, MTHFD1L,
CWC15, NOA1, MGST2, DUSP3, NDRG3, H2AZ1, NXT2, RCL1, MPHOSPH6, ANO10, MANBAL, FAM161B, MRPS7, COL20A1, RALB, RBP5, CBX1, SOFU1, COL6A5, PRIMPOL, FXYD3, CCDC169, GTF3C1, THAP7, GPRASP3,
SOS1, SMTN, MYSM1, CALCOCO2, HOXB2, H4C12, SLC25A13, NPHP3, TBC1D5, G6PC3, MBOAT4, MTX1, MTERF1, SLC39A1, RNF31, SPG7, ARL13B, RPL23, CETN4P, MEGF8, FBXO17, NUP107, DNMBP, NUDT21, PALD1,
ARHGAP11A, RGS9, RASA1, DSG2, CCR10, MTFR2, PSMC2, RPS3A, SF3B5, POLR1G, RWDD3, ARV1, PPP3R1, SLC27A4, POM121C, DENND6B, COPG2, SNORD43, PABIR1, MTA2, IL5RA, PTBP1, ITPRIPL2, FAM53A, MIR4514,
RAD21L1, ERP44, CALCOCO1, LOC100129148, CRB2, CEBPA, ANKRD12, DNAH7, CD3G, SEPHS2, PNPLA2, MRGPRE, NUP205, CCDC25, SCG5, BTG2, HSPB6, GEMIN2, TAB2, SNRPF, GAPDH, PAIP2, ASCC1, LYPD4, TAMM41,
NPFF, SUSD6, RGMB, PPM1N, SAMD1, IFT74, POFUT4, EFNB2, GALT, BCLAF1, LINC01600, CMTM7, FPGT, ARHGAP33, HSPA9, PPT1, AKAP12, RMI2, DDX21, TCAIM, STN1, SYNRG, MIR497, TBCD, FRMD6-AS1,
DYNC2LI1, ADSL, CDK2AP1, MAGI3, DTNB, HEXA-AS1, HCLS1, ERV3-1, TLK1, SLC39A7, NACA, EXOSC7, SSR4P1, SLC43A1, EIF3A, BRD2, POLR3A, CCM2, TBC1D2, DBNDD2, ATP5MC2, DPF2, TBC1D1, ANXA2R, POLA1,
SPG11, RPL35A, MIR671, CFAP61, ELMO3, EOLA1, TRIR, STX12, CCDC134, SYDE2, GTF3C5, HES7, CYBC1, BRD4, RELL2, SEC13, EPHX1, TNFRSF8, TAPBPL, MRPL21, GOLPH3, AKNA, SMG1, PWP2, CPNE8,
EDC4, RAB31, PELI1, CNOT4, STAG3L2, PIGC, TMEM216, TNFRSF1A, GAS2L1, LOC643201, CFAP58, HDGF, MIR1307, PHOSPHO2-KLHL23, PRG2, POLE, RNF187, REPS1, KDELR3, SNORA24, STARD4, PABPC1, DFFB, TIMM21, BRD9,
CYTH4, FUNDC2, ITPA, HELQ, FUT8, TMEM131, CSAG1, HS2ST1, NIPAL3, LUC7L2, OPTN, SMIM19, STX11, ERICH1, TOP6BL, B9D2, JUP, CRADD, MRPL22, GFOD1, ELOA, PRRC2A, CCDC110, MSL3, GDI2,
INTS9, ID3, JPT2, IGF2BP2, ATXN10, SDHC, PTDSS1, TRAPPC8, KIAA0232, NBR2, FOXRED1, NR2C2, HNRNPUL1, FKBP3, SREBF1, IER3IP1, SNORA71A, MINDY1, TMEM107, TNFRSF1B, PON3, DDX19A, PLK1, PDIA5, BAZ2A,
STAG1, EML6, H2BC8, RHBDF2, HILPDA, CYB5B, LYN, PJA2, FLT3, IPO7, DOCK11, PSEN2, PRRT3, PAAF1, POLD1, EXD1, NAF1, IRAK2, MOB3C, PTPN18, IL13, MIR1234, SMIM20, SACK1A, CES2,
SLC27A2, MED11, MYOM3, THG1L, BEST1, PDCD5, ITGA3, FBXL4, MRPL24, SRSF10, PUS1, HSPA4L, HOXC6, MRPS16, MIR4488, NFATC2, PCSK7, RCN2, KIF13A, MKNK1, KNTC1, CDCA7L, IFI27L2, SHKBP1, SRR,
MBD1, CCDC34, RACGAP1, DCUN1D1, PIP4K2B, SOCS3, IQCE, MIR4466, MORN5, NOP2, LSM7, DCP1A, TAF1B, METTL3, GPKOW, IST1, KLLN, CD53, LGR4, SUCLG1, ERMP1, NFXL1, CSTPP1, SHTN1, HMGN2,
DHFR, CHMP1A, NFKBIL1, FES, RIOK2, PENK, H2AC4, CFAP410, CCDC63, CCDC163, SNHG4, SSB, LOC654342, CMIP, SPC25, TBX19, CTSO, TMEM106A, ANAPC2, FRK, S100A10, HSD17B1, SATB2, BHLHE40, RBM14,
HSPA14, RPL41, ARHGAP45, NUB1, NKAPL, PNPLA7, EDC3, RABGAP1, SUCLG2, BMPR1A, POLR2J, IGSF9B, MIR138-1, TIMM9, FPGS, MIR17HG, YJU2B, RAD23B, STAMBP, HTR7P1, SAMD13, DDX54, GPR183, DHX36, CHTF18,
HECTD3, PLAGL1, ODC1, TEDC2, RMDN1, ETNK1, SREBF2, RASD1, ITFG1, NFE2L3, ARL8A, DEPTOR, CIAO2B, NUCKS1, CCT6A3P, DKFZP434A062, PRECSIT, DNAJC10, GAB3, RGS2, SIRT3, MEF2D, RNF130, SLC40A1, AGPS,
SF3B3, FBXW2, COL1A1, TMCC2, RBM33, DIPK1A, SLC38A7, SCNM1, C20orf96, ELOVL3, NEDD4L, H3C2, SMIM29, BTBD1, NSD1, CYB5R4, LTN1, CBR4, CIRBP-AS1, OCIAD1, ABHD8, SFRP5, ABCB9, DERL2, RNF114,
H2BC14, GPALPP1, PALM2AKAP2, DYRK3, MRPS27, TLE3, ARHGAP35, PSMD1, KLK13, AIRIM, FASTK, DYNLL1, IGFBP4, DEK, KDM1B, CIAO1, PIK3AP1, GAL3ST4, BORCS8, CCDC122, ST20-AS1, PCGF6, DCUN1D4, PPIL1, ST6GALNAC4,
RAB3IP, KCTD15, IFT88, SLC27A6, SLC9D1, TMEM33, MAP7D1, DEPDC1B, MED30, RASA3, FADD, NR0B2, SPOP, SNORD58B, DNAJC7, CENPW, SNAP29, CD33, COASY, CYB5A, NAT9, SPAG5-AS1, DUSP14, C10orf88, PRRT2,
RBM6, PPTC7, PAXBP1-AS1, OSTF1, RAB5IF, MIR449C, DUSP8, CCN1, RPL17, SORBS1, IDH3A, PKLR, LLGL2, TERF2IP, DLX2, LOC100630923, DNAI7, KLHL8, CCR7, RFLNB, DAGLA, L3MBTL2, GGCT, DEPDC5, EDEM3,
TLCD3A, FNDC5, GPRC5C, MRPS24, CFAP299, CSNK1D, SLC16A13, POLR2K, LOC729609, STRADB, DNAJC11, GAB2, PPIH, KLF7, SLC35G6, A4GALT, MIR1538, ARL8B, PTGER4, RFPL4B, AHCYL1, GOPC, RPS19BP1, SNORD38A, RMP64,
HPRT1, FAM199X, MTMR4, FECH, SNORD33, SNORA80B, PSMA6, MIR760, HCFC1R1, SHISA5, JTB, LRFN4, GOLGB1, TBC1D25, LTBP4, RNF6, CHST12, SUGT1, RGL1, NEAT1, MIR144, MOB4, PIMREG, PACSIN3, PIN4,
NDUFC2, TSPOAP1, CCDC180, CCDC116, MCCC2, THAP9, FHIP1B, SOWAHC, PLAUR, MYL6B, RIMKLB, RNPS1, CASK, ASB1, RPS27, RABAC1, POMT1, MIR451A, NKAPD1, CRIP2, H2BC17, GTF2IRD1, ANKFY1, RNF13, DAAM1,
SPPL3, SLX4, PRICKLE3, FANCE, MDK, ABHD10, COG7, SVBP, ASPSCR1, NDUFA1, PMS2P1, DUS3L, ANGPTL4, LINC00324, CLHC1, ICE1, CEP104, GABPB1, EAF2, HSPA4, PIK3C3, SIN3B, EP300, SNORA67, EEIG2,
SLC41A1, BCAS4, H2BC13, ECM1, ESCO1, TBC1D8, GNB4, METTL25, HUS1, BTBD6, PRAM1, FOXO3, SBDS, PPP1CB, RNF135, EXOG, NFKBID, RPIA, RING1, SNHG8, H2BC11, FAM221B, SNORD55, PRKAR2B, LOC100507462,
LIN52, HS3ST3B1, SAMD8, PRR14L, LRP5, NOL3, MSH6, APIP, IL2RB, POC1A, CMBL, MRI1, SMG9, CFAP74, BCOR, JPX, ALKAL2, RASL10A, CHCHD10, L3HYPDH, BRAF, TMEM131L, POGZ, ITM2A, LPIN3,
MFHAS1, LOC643770, PARD6A, CNN2, RSAD1, LSG1, DNAJA1, FBXO33, KAT7, SNORD76, BLTP2, ELF1, MIR4784, GGA2, ALS2, SHCBP1, NDEL1, MAZ, RAPGEF3, SLC18A2, ARFIP1, TEX13B, SIDT2, INPP5K, NAPG,
DCAF17, NDUFA7, CYP17A1, NUP58, PTP4A1, SLC35A5, TREML2, CYCS, CBL, MIR3960, SETDB2, METTL5, PITPNB, TMC7, GLMN, TRIAP1, H2AX, MAPK1, MIR4658, FKBP9, SLC2A12, ALDH16A1, SRP72, KRT79, RASSF3,
LOC100506844, MFN1, OLMALINC, SPATA20, ANKRD49, AFG1L, ARHGAP24, KCND1, FAM76A, MIR548B, SEPSECS, PHIP, FAM47E, MATN4, NDUFA9, RNF32, MIR3651, PDK2, MUC1, AKAP17A, SPI1, CACTIN-AS1, C20orf203, TM7SF2, PIR,
CREBRF, ANKRD44, EPG5, NME6, NDUFAF8, SNHG20, CNN1, FDX1, RAB26, SLK, C16orf86, PHF1, KMT2E, NDUFAF5, H2BC1, TLR6, KIAA1586, ARL1, CNST, POMP, TAF1C, SCAF1, CSTF3, SNX6, TIPARP,
PNKP, RPS13, DDX47, CT45A6, SPACDR, QDPR, DANCR, PANX1, NACC2, CHST10, MIR4472-2, LOC100507250, EFCAB11, AP1B1, TMEM92, ST6GAL1, COPS8, ERN1, TMEM232, C9orf85, ARFGEF1, SOX12, AXL
